Organism: Homo sapiens
Source: miEAA, miRPathDB GO Cellular component mature

microRNAs (15):
hsa-miR-1-3p, hsa-miR-124-3p, hsa-miR-145-5p, hsa-miR-155-5p, hsa-miR-199a-5p, hsa-miR-206, hsa-miR-214-3p, hsa-miR-218-5p, hsa-miR-221-3p, hsa-miR-222-3p, hsa-miR-29a-3p, hsa-miR-34a-5p, hsa-miR-4505, hsa-miR-5787, hsa-miR-744-5p

microRNA set: cell-cell junction
